# positive regulation of natural killer cell activation

Organism: Rattus norvegicus
Source: Gene Ontology annotations
Aspect: biological process
Evidence codes: IBA biological aspect of ancestor; IEA electronic annotation; ISO sequence orthology

Any process that activates or increases the frequency, rate or extent of natural killer cell activation.

Genes annotated directly (2):
- Il12b (interleukin 12B): involved in, IEA; ISO
- Tyrobp (transmembrane immune signaling adaptor Tyrobp): involved in, IBA; ISO

Genes annotated directly: acts upstream of or within, ISO (5):
- AABR07028902.1
- Bloc1s3 (biogenesis of lysosomal organelles complex-1, subunit 3)
- Hps1 (HPS1, biogenesis of lysosomal organelles complex 3 subunit 1)
- Lyst (lysosomal trafficking regulator)
- Ticam1 (TIR domain containing adaptor molecule 1)

Genes annotated directly: involved in, ISO (4):
RT1-A2, Rasgrp1, Il12a, Mir130a

Further genes annotated to more specific terms (15):
- Axl (Axl receptor tyrosine kinase)
- Fcgr3a (Fc gamma receptor 3A)
- Flt3lg (Fms related receptor tyrosine kinase 3 ligand)
- Gas6 (growth arrest specific 6)
- Il12rb1 (interleukin 12 receptor subunit beta 1)
- Il12rb2 (interleukin 12 receptor subunit beta 2)
- Il15 (interleukin 15)
- Il15ra (interleukin 15 receptor subunit alpha)
- Il18 (interleukin 18)
- Il21 (interleukin 21)
- Il23a (interleukin 23 subunit alpha)
- Stat5a (signal transducer and activator of transcription 5A)
- Stat5b (signal transducer and activator of transcription 5B)
- Tox (thymocyte selection-associated high mobility group box)
- Zbtb1 (zinc finger and BTB domain containing 1)

Identifier: GO:0032816
Synonyms: positive regulation of NK cell activation; up regulation of natural killer cell activation; up-regulation of natural killer cell activation; upregulation of natural killer cell activation
Parent terms: is a regulation of natural killer cell activation; is a positive regulation of lymphocyte activation
Regulates: positively regulates natural killer cell activation
Child terms with annotated genes: positive regulation of natural killer cell proliferation (11); positive regulation of natural killer cell differentiation (11)
